Gene set: PMC11352841__F2
Species: Homo sapiens
Database: Harmonizome dataset PFOCR Pathway Figure Associations 2024
Description: Bioactive compounds targeting NFKB signaling pathway to prevent inflammatory changes and mastitis (Pathway Figure Optical Character Recognition, )
Study: PMC11352841
Link: https://pfocr.wikipathways.org/figures/PMC11352841__F2.html
Set type: pathway
Association: protein-pathway associations extracted from figures in published literature
Measurement: association by literature curation

Genes (8):
IRAK1 IRAK4 MYD88 TLR2 TLR4 TRAF2 TRAF3 TRAF6
